Organism: Xenopus tropicalis
Source: Alliance of Genome Resources disease annotations
Evidence codes: IEA electronic annotation

Associated genes (6):
- LOC100489487 (perforin-1): implicated via orthology, IEA based on PRF1 (Hsa), Prf1 (Mmu)
- LOC100493140 (perforin-1): implicated via orthology, IEA based on PRF1 (Hsa), Prf1 (Mmu)
- LOC100493300 (perforin-1): implicated via orthology, IEA based on PRF1 (Hsa), Prf1 (Mmu)
- LOC101732506 (perforin-1): implicated via orthology, IEA based on PRF1 (Hsa), Prf1 (Mmu)
- prf1 (perforin 1): implicated via orthology, IEA based on PRF1 (Hsa), Prf1 (Mmu)
- prf1.2 (perforin 1 gene 2): implicated via orthology, IEA based on PRF1 (Hsa), Prf1 (Mmu)

Disease: familial hemophagocytic lymphohistiocytosis 2
A hemophagocytic lymphohistiocytosis that has material basis in an autosomal recessive mutation of the PRF1 gene on chromosome 10q22.1.
Identifier: DOID:0110922
Synonyms: FHL2; HLH2; HPLH2
Parent terms: is a autosomal recessive disease; is a Familial Hemophagocytic Lymphohistiocytoses
